GO term: hepatocyte differentiation
Species: Sus scrofa
Database: Gene Ontology annotations
Description: The process in which a relatively unspecialized cell acquires the specialized features of a hepatocyte. A hepatocyte is specialized epithelial cell that is organized into interconnected plates called lobules, and is the main structural component of the liver.
Identifier: GO:0070365
Synonyms: liver cell differentiation
Parent terms: is a epithelial cell differentiation; part of liver development
Aspect: biological process
Evidence codes: IEA electronic annotation

Genes annotated directly: involved in, IEA (4):
E2F7 E2F8 PROX1 PROX2
